Stem cells, Breast
Homo sapiens, singleCellBase

Subtypes: Mesenchymal stem cells
Papers: A Targetable EGFR-Dependent Tumor-Initiating Program in Breast Cancer | Stromal cell diversity associated with immune evasion in Human triple-negative breast cancer
Tissue: Breast

Markers, PMID 29091754 (2):
ITGA6 ITGB4

Markers, PMID 32790115 (2):
ID2 ALDH1A1
